# Fosb (Fos B proto-oncogene, AP-1 transcription factor subunit)

Organism: Mus musculus
Source: DoRothEA, low-confidence levels D and E
Confidence scale: A (highest, curated) to E (lowest, predicted from motifs or co-expression)

Confidence E, negative mode of regulation (1):
- Timp1 (tissue inhibitor of metalloproteinase 1)

Confidence E, positive mode of regulation (480):
Lonrf3, Spatc1l, Tet2, Sytl1, Supt3, Ndufa13, Grin3a, Atp8b2, Tceanc, Ddx3x, Creg2, Mmp7, Pnmt, Slc9b2, Epcam, Rab4a, Fam167a, Spink11, Tmem156, Lnx1, Tbpl2, Tdpoz7, Zfp169, Ca13, Fosl2,
Tenm2, Lypla2, Krtap1-4, Mcoln3, Rpp21, Or51b6, Pdlim3, Ptgs2, Zfp512, Cd34, Cd300a, Axdnd1, Myo15a, Klf6, Mkrn2os, Dlc1, Mlxip, Nscme3l, Arid1a, Vcam1, Sac3d1, Avpr2, Ptk2, Krt5, Rpl24,
Tdpoz3, Tnf, Elavl2, Jun, Cfap100, Slfn3, Hpcal4, Syne2, Filip1l, Cables1, Ano3, Lyg2, Rdh12, Kcnk10, Gzmd, Alox12, Chlsn, Nr4a2, Gal3st2, Grid2, Tmprss3, Plekhg4, Evl, Sox10, Saal1,
Ccl5, Spopfm3, Efhb, Arc, Gbe1, Kcnip4, Dynlt4, Upp1, Abcg3, Gprc5a, Afp, Tnip3, Tcea3, Abtb3, Tsc22d1, Adamts14, Fcgr4, H2ac23, Col6a1, Hdac9, Sod3, Trappc5, Dnhd1, Tdpoz2, Cthrc1,
Neu1, Klk12, Gzmf, Aqp1, Ccn1, Lyst, Kbtbd8, Cep128, Sag, Mmp19, Myadm, Nos2, Elovl7, Stk40, Pgs1, Pknox2, Taco1, Eps8, Phactr4, Lyrm9, Abi3, Trmo, D1Pas1, Klf4, Wee1,
Tnfsf9, Pdzd9, Ca3, Or2t49, Mbnl2, Cpne2, Eif1b, Krtap9-3, Ppp1r27, Qtrt2, Sh3kbp1, Zbtb21, Il6, Emilin2, Sptbn5, Tdpoz8, Bace2, Pcif1, Gbp2, Junb, Ikbkg, Celf1, Tm4sf19, Kif18a, Atp6v1d,
Ier2, Gba2, Med23, Lmna, Galnt5, Chn1, Ndufb11b, Or51b6b, Yae1d1, Ppp1r15b, Or2t43, Fbxo39, Tmem247, Smim14, Tent5c, Krtap1-3, Sun1, Spinkl, Egr3, Brd2, Tusc3, Iqcn, Gpatch11, Zc3h12d, Dscaml1,
Elmod3, Gcnt2, Defb30, Rnf17, Cd36, Tacc2, Samm50, Hspbap1, Nfkbiz, Chrnb4, Fgb, Ccrl2, Grsf1, Abcc3, Txndc8, Esyt2, Isg20, Slmap, Fgl1, Tdpoz5, Gzmn, Dclk1, Klhl41, Krtap10-4, Tdpoz9,
Crip1, Rpn2, Slc16a5, Adgrf2, Anapc5, Hbp1, Rrm2, Evc2, Nasp, Gcnt1, Fpr1, Dhrs3, Cnn1, Pcdha8, Chrna6, Fkbp2, Plekhm1, B3galnt2, Ccn2, Atf3, Rab30, Slfn2, Atf5, Gtf2ird2, Tnik,
Slc4a4, Il31ra, Egr2, Cp, Padi1, Bmerb1, Shc4, Or51t4, Plk3, Acaca, Lekr1, Rere, Spdye4b, Plcz1, Ppp1r15a, Wdr91, Or2t47, Tdpoz6, Dbx2, Pla2g7, Naa15, Depdc5, Caprin2, Ulbp1, Ccl8,
Tmem150b, Nhlh2, Cald1, Has1, Krtap10-10, Btg2, Gzmk, Anapc10, Csrnp1, Fbxo27, Lgr5, Slc24a2, Mcl1, Yjefn3, Vps35l, Spred2, Ddx3y, Or2t48, Foxl1, Gbp2b, Tac1, Krtap27-1, Dhcr24, Foxk1, Triml2,
Crlf2, Trib1, Cd83, Camta1, Snx29, Sh3pxd2a, Krtap4-7, Piwil2, Spopfm2, Ighmbp2, Elf1, Or6s1, Pard3, Csf3, Map3k19, Ciao3, Efcab5, Krtap5-2, Nup43, Cacng7, Frmd6, Acot7, Efcab6, Ing4, Hkdc1,
Btaf1, Brinp2, Zfp605, Serpine1, Sacm1l, Ets2, Or52b2, Esam, Tdpoz4, Nr4a3, Ebna1bp2, Eif3d, Prnp, Llgl2, Msgn1, Commd6, Slc2a5, Mccc2, Prmt8, Bmal1, Kcnma1, Fam124b, Blcap, Erc1, Rgs8,
Spdye4a, Parn, Cacnb4, Gal3st2c, Apobec1, Xpo6, Ap4s1, Celsr2, Trp53bp1, Slfn4, Apoh, Serpine3, Pcdha7, Glipr1l2, Inpp5b, Slf2, Tdpoz1, Sytl3, Ccdc191, Iqck, Ubxn6, Pgr, Or2t29, Adap2, Tspan10,
Bcl2l14, Slfn1, Zkscan1, Egr4, Arhgap19, Klf10, Rab13, Psma4, Osbpl8, Socs3, Or6c70, Gzmg, Tgfb1, Agpat4, Cntrl, Ndufb11, Atp2c2, Gria1, Rarb, Mfn2, Trak2, Tssk6, Fank1, Ghr, Zcrb1,
Polr1d, Psma6, Zng1, Dusp14, Rnf19a, Cd7, Rab34, Kdm8, Tagln2, Mast2, Rims1, Hmga1, Or51m1, Tnxb, Ecm2, Prr19, Or2t46, Runx2, Eef2kmt, Tent4b, Tlr4, Gimap4, Slc49a4, Ghrl, Scarb1,
Uvssa, Tmc5, Mgll, Pnck, Bmpr1b, Arih2, Gzme, Spink10, Mmp12, Fos, Bzw2, H4f16, Lims2, Prss36, Adipor1, Lnx2, Accsl, Zfp961, Hmga1b, Ints11, Antxr1, Cit, Cited2, Egr1, Dis3l,
Plekhg5, Zfp623, Dusp6, Phf24, Dnajb4, Pim1, Naf1, Or6c217, Lhx6, Mroh1, Dop1a, Pdlim2, Pvrig, Nr1i3, Rgs2, Samd7, Arl6ip5, Gal3st2b, Tecr, Spopfm1, Dym, Fam20a, Shcbp1l, Coq9, Alk,
Mical2, Gngt2, Smyd3, Ints3, Jund, Ccl12, Bcr, Igsf21, Vopp1, Poll, Trpc4ap, Ccdc88a, Sult5a1, Adissp, Azgp1, Pdcd5, Abcd3, Zeb2, Myh13, Stim1, Mlf1, Ucn2, Rgs22, Srr, Itpkc,
Hrh1, Aip, Nr4a1, Slc6a5, Mthfd2l
